# BILATERAL CLEFT LIP

Organism: Homo sapiens
Source: Rat Genome Database disease ontology annotations
Evidence codes: IAGP association of genotype and phenotype; ISO sequence orthology

A non-midline cleft of the upper lip on the left and right side.

Genes annotated directly (10):
- DDX3X (DEAD-box helicase 3 X-linked): IAGP from ClinVar PMID:25741868
- GRIN2B (glutamate ionotropic receptor NMDA type subunit 2B): IAGP from ClinVar PMID:28492532
- KMT2D (lysine methyltransferase 2D): IAGP from ClinVar
- CACNA1C (calcium voltage-gated channel subunit alpha1 C): IAGP from ClinVar
- TMCO1 (transmembrane and coiled-coil domains 1): IAGP from ClinVar PMID:25741868
- HOXC13 (homeobox C13): ISO from OMIA PMID:28011715
- PLEKHA5 (pleckstrin homology domain containing A5): IAGP from ClinVar PMID:25741868
- GJA1 (gap junction protein alpha 1): IAGP from ClinVar PMID:28492532
- CHD7 (chromodomain helicase DNA binding protein 7): IAGP from ClinVar PMID:25741868
- ZFHX4 (zinc finger homeobox 4): IAGP from ClinVar PMID:25741868

Further genes annotated to more specific terms (3):
- CDH1 (cadherin 1)
- CTNND1 (catenin delta 1)
- FGFR1 (fibroblast growth factor receptor 1)

Identifier: DOID:9004934
Synonyms: Bilateral cheiloschisis; Both sided cleft lip; Right and left cleft lip
Parent terms: is a cleft lip
Child terms with annotated genes: blepharocheilodontic syndrome (2); Holoprosencephaly, Ectrodactyly, and Bilateral Cleft Lip/Palate (1)
